dna replication-independent nucleosome organization
Homo sapiens, Harmonizome dataset GO Biological Process Annotations

The formation or destruction of chromatin structures, occurring outside the context of DNA replication. (Gene Ontology, GO_0034724)

Link: http://amigo.geneontology.org/amigo/term/GO:0034724
Set type: biological process
Association: gene-biological process associations from curated gene annotations
Measurement: association by literature curation

Genes (36):
- RBBP7 (RB binding protein 7, chromatin remodeling factor)
- CENPP (centromere protein P)
- CENPA (centromere protein A)
- CENPH (centromere protein H)
- CENPO (centromere protein O)
- KNL1 (kinetochore scaffold 1)
- CENPL (centromere protein L)
- HIRA (histone cell cycle regulator)
- RBBP4 (RB binding protein 4, chromatin remodeling factor)
- CENPK (centromere protein K)
- IPO4 (importin 4)
- MIS18BP1 (MIS18 binding protein 1)
- RUVBL1 (RuvB like AAA ATPase 1)
- HJURP (Holliday junction recognition protein)
- ASF1B (anti-silencing function 1B histone chaperone)
- SMARCA5 (SNF2 related chromatin remodeling ATPase 5)
- STRA13
- NPM1 (nucleophosmin 1)
- HAT1 (histone acetyltransferase 1)
- CENPT (centromere protein T)
- CABIN1 (calcineurin binding protein 1)
- UBN1 (ubinuclein 1)
- CENPI (centromere protein I)
- NASP (nuclear autoantigenic sperm protein)
- MIS18A (MIS18 kinetochore protein A)
- CENPC (centromere protein C)
- CENPU (centromere protein U)
- CENPN (centromere protein N)
- CENPW (centromere protein W)
- OIP5 (Opa interacting protein 5)
- ATRX (ATRX chromatin remodeler)
- CENPQ (centromere protein Q)
- ASF1A (anti-silencing function 1A histone chaperone)
- RSF1 (remodeling and spacing factor 1)
- CENPM (centromere protein M)
- ITGB3BP (integrin subunit beta 3 binding protein)
